# male genitalia morphogenesis

Organism: Mus musculus
Source: Gene Ontology annotations
Aspect: biological process
Evidence codes: IMP mutant phenotype; ISO sequence orthology

The process in which the anatomical structures of male genitalia are generated and organized.

Genes annotated directly (5):
- Ar (androgen receptor): acts upstream of or within, IMP PMID:19282366
- Fgf10 (fibroblast growth factor 10): acts upstream of or within, IMP PMID:12004962
- Klhl10 (kelch-like 10): acts upstream of or within, IMP PMID:15136734
- Shh (sonic hedgehog signaling molecule): involved in, ISO
- Sycp2 (synaptonemal complex protein 2): acts upstream of or within, IMP PMID:16717126

Identifier: GO:0048808
Parent terms: is a genitalia morphogenesis; is a male anatomical structure morphogenesis; part of male genitalia development
